ribonucleoside-diphosphate reductase activity, thioredoxin disulfide as acceptor
Candidozyma auris, Gene Ontology annotations

Catalysis of the reaction: 2'-deoxyribonucleoside diphosphate + thioredoxin disulfide + H2O = ribonucleoside diphosphate + thioredoxin. Thioredoxin disulfide is the oxidized form of thioredoxin.

Identifier: GO:0004748
Parent terms: is a ribonucleoside-diphosphate reductase activity
Child terms with annotated genes: CDP reductase activity (2)
Aspect: molecular function
Evidence codes: IEA electronic annotation

Genes annotated directly (3):
- CJI97_005196: enables, IEA
- B9J08_005112: enables, IEA
- CJI97_004851: enables, IEA

Further genes annotated to more specific terms (2):
- B9J08_004965
- B9J08_004601
